Organism: Rattus norvegicus
Source: Rat Genome Database disease ontology annotations
Evidence codes: ISO sequence orthology

Genes annotated directly (3):
- Pdgfra (platelet derived growth factor receptor alpha): ISO from CTD PMID:11023856
- Tgfb2 (transforming growth factor, beta 2): ISO from CTD PMID:9217007
- Tgfb3 (transforming growth factor, beta 3): ISO from CTD PMID:7493022

Further genes annotated to more specific terms (60):
Adamts14, Aipl1, Ankrd1, Ap1b1, Bclaf1, Borcs6, Ccdc39, Ccdc40, Chd7, Ciroz, Daw1, Dnaaf19, Dnaaf2, Dnaaf3, Dnaaf4, Dnah11, Dnah5, Dnai1, Dnai2, Drc1, Dync2h1, Fgfr2, Fgfr3, Foxj1, Foxp1,
Fras1, Frem1, Frem2, Frem2<fpl>, Gart, Gnb5, Grip1, Ift88, Kcnn4, Kmt2d, Lsm10, Mbl2, Med23, Mpc1, Myo18b, Myrf, Odad1, Odad2, Odad3, Pign, Pik3c2g, Ptpn14, Rsph1, Rsph4a, Slc12a2,
Slit2, Smad2, Smchd1, Spag1, Strip1, Tlcd3a, Txnl4a, Wdr81, Wnt4, Zxda

Disease: Respiratory System Abnormalities
Congenital structural abnormalities of the respiratory system.
Identifier: DOID:9007870
Synonyms: Respiratory System Abnormality
Parent terms: is a respiratory system disease; is a Congenital Abnormalities
Child terms with annotated genes: Kartagener syndrome (23); Fraser syndrome (18); laryngostenosis (1); scimitar syndrome (7); Bronchogenic Cyst (1); 46,XX Sex Reversal with Dysgenesis of Kidneys, Adrenals, and Lungs (1); choanal atresia (10)
